ovulation from ovarian follicle
Homo sapiens, miEAA, miRPathDB GO Biological process mature

microRNAs (5):
hsa-miR-543, hsa-miR-200c-3p, hsa-miR-208a-3p, hsa-miR-208b-3p, hsa-miR-126-3p
